MP_ABNORMAL_PROXIMAL_CONVOLUTED_TUBULE_BRUSH_BORDER_MORPHOLOGY
Mus musculus, MSigDB 2026.2.Mm, Mammalian Phenotype Ontology

any structural anomaly of the densely packed microvilli that cover the luminal surface of epithelial cells of the proximal convoluted tubule; microvilli increase the luminal surface area of cells, sense the fluid flow in the tubule lumen and convert this information via biochemical responses into reabsorption

Exact source: MP:0011350

Members (17):
Adm2, Aqp11, Clec2h, Crb3, Hmox1, Invs, Mep1a, Mep1b, Myo1e, Pkhd1, Pmm2, Ptgs2, Ren1, Rrm2b, Tcf21, Tlr4, Whamm
